# Absent first metatarsal

Organism: Homo sapiens
Source: Human Phenotype Ontology gene annotations

A developmental defect characterized by the absence of the first metatarsal bone.

Genes with this phenotype in their diseases (2):
- TWIST1 (twist family bHLH transcription factor 1): Saethre-Chotzen syndrome (OMIM:101400)
- FGFR2 (fibroblast growth factor receptor 2): Saethre-Chotzen syndrome (OMIM:101400)

Identifier: HP:0010104
Synonyms: Absent 1st long bone of foot; Absent 1st metatarsal; Aplasia of the 1st metatarsal
Parent terms: is a Aplasia/hypoplasia of the 1st metatarsal; is a Absent metatarsal bone
